# congenital bile acid synthesis defect 4

Organism: Danio rerio
Source: Alliance of Genome Resources disease annotations
Evidence codes: IEA electronic annotation

A congenital bile acid synthesis defect characterized by intrahepatic cholestasis, malabsorption of fat and fat-soluble vitamins, decreased serum cholesterol, and increased levels of THCA in bile, serum and urine that has material basis in homozygous mutation in the AMACR gene on chromosome 5p13.

Associated genes (1):
- amacr (alpha-methylacyl-CoA racemase): implicated via orthology, IEA based on AMACR (Hsa)

Identifier: DOID:0111068
Synonyms: Cbas4; intrahepatic cholestasis with defective conversion of trihydroxycoprostanic acid to cholic acid; Trihydroxycoprostanic acid in bile
Parent terms: is a congenital bile acid synthesis defect; is a intrahepatic cholestasis; is a peroxisomal disease
